MSpaaap
Caenorhabditis elegans, WormBase anatomy annotations

embryonic cell

Identifier: WBbt:0006030
Parent terms: is a embryonic cell

Genes expressed here (5):
- egl-18 (Putative transcription factor egl-18): WBPaper00004833
- elt-6 (Transcription factor elt-6): WBPaper00004833
- hlh-2 (Helix-loop-helix protein hlh-2): WBPaper00002826
- med-1 (GATA-type domain-containing protein): WBPaper00004636
- pha-4 (Defective pharyngeal development protein 4): WBPaper00031983

Genes expressed here: WBPaper00040986 (17):
- dpl-1 (Transcription factor dpl-1)
- R144.3 (C2H2-type domain-containing protein)
- ceh-41 (Homeobox domain-containing protein)
- sdz-28 (BTB domain-containing protein)
- saeg-2 (Suppressor of activated egl-4 protein 2)
- sdz-38 (C2H2-type domain-containing protein)
- dhhc-10 (Palmitoyltransferase)
- C25D7.10 (TPT domain-containing protein)
- cdc-5L (Cell division cycle 5-like protein)
- zip-8 (bZIP transcription factor 8)
- eef-1A.1 (Elongation factor 1-alpha)
- egl-27 (Egg-laying defective protein 27;GATA-type domain-containing protein)
- sma-9 (Transcription factor sma-9)
- sup-37 (C2H2-type domain-containing protein)
- swsn-7 (ARID domain-containing protein;SWI/SNF chromatin remodeling complex subunit swsn-7)
- ceh-21 (Homeobox protein ceh-21)
- fkh-4 (Forkhead box protein fkh-4)
